# embryonic cleavage (GO:0040016)

Organism: Mus musculus
Source: miEAA, GO Annotations indirect mature

microRNAs (5):
mmu-miR-9-5p mmu-miR-743a-3p mmu-miR-743b-3p mmu-miR-7b-5p mmu-miR-324-3p
